# methylosome

Organism: Macaca mulatta
Source: Gene Ontology annotations
Aspect: cellular component
Evidence codes: IEA electronic annotation

A large (20 S) protein complex that possesses protein arginine methyltransferase activity and modifies specific arginines to dimethylarginines in the arginine- and glycine-rich domains of several spliceosomal Sm proteins, thereby targeting these proteins to the survival of motor neurons (SMN) complex for assembly into small nuclear ribonucleoprotein (snRNP) core particles. Proteins found in the methylosome include the methyltransferase JBP1 (PRMT5), pICln (CLNS1A), MEP50 (WDR77), and unmethylated forms of SM proteins that have RG domains.

Genes annotated directly: part of, IEA (10):
CLNS1A COPRS ERH PRMT1 PRMT5 RIOK1 SNRPB SNRPD1 SNRPD2 SNRPG

Identifier: GO:0034709
Synonyms: 20S methylosome; 20S methyltransferase complex
Parent terms: is a methyltransferase complex; part of cytoplasm
